# positive regulation of phospholipid transport

Organism: Homo sapiens
Source: Gene Ontology annotations
Aspect: biological process
Evidence codes: IDA direct assay; IMP mutant phenotype; ISS sequence or structural similarity

Any process that activates or increases the frequency, rate or extent of phospholipid transport.

Genes annotated directly (8):
- ABCA3 (ATP binding cassette subfamily A member 3): involved in, IMP PMID:27177387
- ABCB4 (ATP binding cassette subfamily B member 4): involved in, IMP PMID:24045840; IDA PMID:8898203
- CETP (cholesteryl ester transfer protein): involved in, IDA PMID:2833496
- DBI (diazepam binding inhibitor, acyl-CoA binding protein): involved in, IDA (part of protein-lipid complex; has output Palmitoylphosphatidylcholine) PMID:21079819
- PITPNM2 (phosphatidylinositol transfer protein membrane associated 2): involved in, IDA PMID:25887399
- PRAP1 (proline rich acidic protein 1): involved in, ISS
- PRELID1 (PRELI domain containing 1): involved in, IDA PMID:23931759
- TRIAP1 (TP53 regulated inhibitor of apoptosis 1): involved in, IDA PMID:23931759

Further genes annotated to more specific terms (7):
ABCA7, APOA1, APOE, ATP8A2, CDC50A, FASLG, XRCC4

Identifier: GO:2001140
Parent terms: is a positive regulation of lipid transport; is a regulation of phospholipid transport
Regulates: positively regulates phospholipid transport
Child terms with annotated genes: positive regulation of phospholipid translocation (5); positive regulation of phospholipid efflux (4)
